Saimiri boliviensis boliviensis: curated Gene Ontology annotations
Source: UniProt-GOA
Evidence codes: EXP inferred from experiment; ISS sequence or structural similarity

G protein-coupled opioid receptor signaling pathway (biological process, GO:0038003)
- OPRM1 (Mu-type opioid receptor): involved in, ISS

G protein-coupled receptor signaling pathway (biological process, GO:0007186)
- CGA (Glycoprotein hormones alpha chain): involved in, ISS
- FSHB (Follitropin subunit beta): involved in, ISS

S-shaped body morphogenesis (biological process, GO:0072050)
- LHX1 (LIM/homeobox protein Lhx1): involved in, ISS

T cell costimulation (biological process, GO:0031295)
- CAV1 (Caveolin-1): involved in, ISS

absorption of visible light (biological process, GO:0016038)
- OPN1SW (Short-wave-sensitive opsin 1): involved in, ISS

activation of innate immune response (biological process, GO:0002218)
- TRIM5 (Tripartite motif-containing protein 5): involved in, ISS

adenylate cyclase-inhibiting G protein-coupled acetylcholine receptor signaling pathway (biological process, GO:0007197)
- OPRM1: involved in, ISS

adenylate cyclase-inhibiting G protein-coupled receptor signaling pathway (biological process, GO:0007193)
- OPRM1: involved in, ISS

anatomical structure formation involved in morphogenesis (biological process, GO:0048646)
- LHX1: involved in, ISS

anatomical structure morphogenesis (biological process, GO:0009653)
- LHX1: involved in, ISS

anterior/posterior axis specification (biological process, GO:0009948)
- LHX1: involved in, ISS

anterior/posterior pattern specification (biological process, GO:0009952)
- LHX1: involved in, ISS

antigen processing and presentation of exogenous peptide antigen via MHC class II (biological process, GO:0019886)
- CTSS (Cathepsin S): involved in, ISS

axoneme assembly (biological process, GO:0035082)
- RP1 (Oxygen-regulated protein 1): involved in, ISS

bicarbonate transport (biological process, GO:0015701)
- CFTR (Cystic fibrosis transmembrane conductance regulator): involved in, ISS

caveola assembly (biological process, GO:0070836)
- CAV2 (Caveolin-2): involved in, ISS PMID:12633858

cell-cell signaling (biological process, GO:0007267)
- LHX1: involved in, ISS

cellular response to UV-A (biological process, GO:0071492)
- OPN1SW: involved in, ISS

cellular response to cAMP (biological process, GO:0071320)
- CFTR: involved in, ISS

cellular response to forskolin (biological process, GO:1904322)
- CFTR: involved in, ISS

cellular response to glucocorticoid stimulus (biological process, GO:0071385)
- NR3C1 (Glucocorticoid receptor): involved in, ISS

cellular response to steroid hormone stimulus (biological process, GO:0071383)
- NR3C1: involved in, ISS

cerebellar Purkinje cell differentiation (biological process, GO:0021702)
- LHX1: involved in, ISS

cerebellar Purkinje cell-granule cell precursor cell signaling (biological process, GO:0021937)
- LHX1: involved in, ISS

cerebellum development (biological process, GO:0021549)
- LHX1: involved in, ISS

cervix development (biological process, GO:0060067)
- LHX1: involved in, ISS

chloride transmembrane transport (biological process, GO:1902476)
- CFTR: involved in, ISS

cholesterol efflux (biological process, GO:0033344)
- APOE (Apolipoprotein E): involved in, ISS

chylomicron remnant clearance (biological process, GO:0034382)
- APOE: involved in, ISS

comma-shaped body morphogenesis (biological process, GO:0072049)
- LHX1: involved in, ISS

dorsal spinal cord interneuron posterior axon guidance (biological process, GO:0097379)
- LHX1: involved in, ISS

dorsal/ventral pattern formation (biological process, GO:0009953)
- LHX1: involved in, ISS

ectoderm formation (biological process, GO:0001705)
- LHX1: involved in, ISS

embryonic pattern specification (biological process, GO:0009880)
- LHX1: involved in, ISS

embryonic retina morphogenesis in camera-type eye (biological process, GO:0060059)
- LHX1: involved in, ISS

embryonic viscerocranium morphogenesis (biological process, GO:0048703)
- LHX1: involved in, ISS

endoderm formation (biological process, GO:0001706)
- LHX1: involved in, ISS

endoplasmic reticulum organization (biological process, GO:0007029)
- CAV2: involved in, ISS

epithelium development (biological process, GO:0060429)
- LHX1: involved in, ISS

forebrain regionalization (biological process, GO:0021871)
- LHX1: involved in, ISS

gastrulation with mouth forming second (biological process, GO:0001702)
- LHX1: involved in, ISS

glycoprotein biosynthetic process (biological process, GO:0009101)
- FUT1 (Galactoside alpha-(1,2)-fucosyltransferase 1): involved in, ISS

head development (biological process, GO:0060322)
- LHX1: involved in, ISS

high-density lipoprotein particle assembly (biological process, GO:0034380)
- APOE: involved in, ISS

inner ear development (biological process, GO:0048839)
- MSX1 (Homeobox protein MSX-1): involved in, ISS

intermediate-density lipoprotein particle clearance (biological process, GO:0071831)
- APOE: involved in, ISS

intracellular pH elevation (biological process, GO:0051454)
- CFTR: involved in, ISS

kidney development (biological process, GO:0001822)
- LHX1: involved in, ISS

lateral motor column neuron migration (biological process, GO:0097477)
- LHX1: involved in, ISS

lipoprotein biosynthetic process (biological process, GO:0042158)
- APOE: involved in, ISS

low-density lipoprotein particle receptor catabolic process (biological process, GO:0032802)
- PCSK9 (Proprotein convertase subtilisin/kexin type 9): involved in, ISS

male meiotic nuclear division (biological process, GO:0007140)
- ASZ1 (Ankyrin repeat, SAM and basic leucine zipper domain-containing protein 1): involved in, ISS

melanosome organization (biological process, GO:0032438)
- APOE: involved in, ISS

membrane hyperpolarization (biological process, GO:0060081)
- CFTR: involved in, ISS

mitochondrion organization (biological process, GO:0007005)
- CAV2: involved in, ISS

motor neuron axon guidance (biological process, GO:0008045)
- LHX1: involved in, ISS

multicellular organismal-level water homeostasis (biological process, GO:0050891)
- CFTR: involved in, ISS

negative regulation of DNA-templated transcription (biological process, GO:0045892)
- LHX1: involved in, ISS

negative regulation of Wnt protein secretion (biological process, GO:0061358)
- OPRM1: involved in, ISS

negative regulation of amyloid fibril formation (biological process, GO:1905907)
- APOE: involved in, ISS

negative regulation of cell population proliferation (biological process, GO:0008285)
- TES (Testin): involved in, ISS

negative regulation of cytosolic calcium ion concentration (biological process, GO:0051481)
- OPRM1: involved in, ISS

negative regulation of endothelial cell proliferation (biological process, GO:0001937)
- CAV2: involved in, ISS

negative regulation of gene expression (biological process, GO:0010629)
- MSX1: acts upstream of, ISS

negative regulation of nitric oxide biosynthetic process (biological process, GO:0045019)
- OPRM1: involved in, ISS

negative regulation of odontoblast differentiation (biological process, GO:1901330)
- MSX1: involved in, ISS

nephric duct morphogenesis (biological process, GO:0072178)
- LHX1: involved in, ISS

neuron projection development (biological process, GO:0031175)
- APOE: involved in, ISS

nose development (biological process, GO:0043584)
- MSX1: involved in, ISS

obsolete vesicle docking (biological process, GO:0048278)
- CAV2: involved in, ISS PMID:12743374

olfactory bulb development (biological process, GO:0021772)
- FUT1: involved in, ISS

oviduct development (biological process, GO:0060066)
- LHX1: involved in, ISS

oviduct epithelium development (biological process, GO:0035846)
- LHX1: involved in, ISS

paramesonephric duct development (biological process, GO:0061205)
- LHX1: involved in, ISS

pattern specification process (biological process, GO:0007389)
- LHX1: involved in, ISS

phospholipase C-activating G protein-coupled receptor signaling pathway (biological process, GO:0007200)
- OPRM1: involved in, ISS

photoreceptor cell development (biological process, GO:0042461)
- RP1: involved in, ISS

photoreceptor cell maintenance (biological process, GO:0045494)
- RP1: involved in, ISS

photoreceptor cell outer segment organization (biological process, GO:0035845)
- RP1: involved in, ISS

positive chemotaxis (biological process, GO:0050918)
- MET (Hepatocyte growth factor receptor): involved in, ISS

positive regulation of DNA-templated transcription (biological process, GO:0045893)
- LHX1: involved in, ISS

positive regulation of ERK1 and ERK2 cascade (biological process, GO:0070374)
- OPRM1: involved in, ISS

positive regulation of MAPK cascade (biological process, GO:0043410)
- TRIM5: involved in, ISS

positive regulation of amyloid-beta clearance (biological process, GO:1900223)
- APOE: involved in, ISS

positive regulation of amyloid-beta formation (biological process, GO:1902004)
- CASP3 (Caspase-3): involved in, ISS

positive regulation of anterior head development (biological process, GO:2000744)
- LHX1: involved in, ISS

positive regulation of branching involved in ureteric bud morphogenesis (biological process, GO:0090190)
- LHX1: involved in, ISS

positive regulation of canonical NF-kappaB signal transduction (biological process, GO:0043123)
- TRIM5: involved in, ISS

positive regulation of cell cycle (biological process, GO:0045787)
- MSX1: involved in, ISS

positive regulation of cell-matrix adhesion (biological process, GO:0001954)
- FUT1: involved in, ISS

positive regulation of dopamine receptor signaling pathway (biological process, GO:0060161)
- CAV2: involved in, ISS PMID:15569306

positive regulation of embryonic development (biological process, GO:0040019)
- LHX1: involved in, ISS

positive regulation of endothelial cell chemotaxis (biological process, GO:2001028)
- MET: involved in, ISS

positive regulation of endothelial cell migration (biological process, GO:0010595)
- FUT1: involved in, ISS

positive regulation of endothelial cell-matrix adhesion (biological process, GO:1904906)
- FUT1: involved in, ISS

positive regulation of gastrulation (biological process, GO:2000543)
- LHX1: involved in, ISS

positive regulation of nephron tubule epithelial cell differentiation (biological process, GO:2000768)
- LHX1: involved in, ISS

positive regulation of neurogenesis (biological process, GO:0050769)
- OPRM1: involved in, ISS

positive regulation of odontogenesis (biological process, GO:0042482)
- MSX1: involved in, ISS

positive regulation of sprouting angiogenesis (biological process, GO:1903672)
- FUT1: involved in, ISS

positive regulation of steroid biosynthetic process (biological process, GO:0010893)
- CGA: involved in, ISS

positive regulation of transcription by RNA polymerase II (biological process, GO:0045944)
- NR3C1: involved in, ISS

post-embryonic development (biological process, GO:0009791)
- LHX1: involved in, ISS

potassium ion transport (biological process, GO:0006813)
- KCNS1 (Delayed-rectifier potassium channel regulatory subunit KCNS1): involved in, ISS

primitive streak formation (biological process, GO:0090009)
- LHX1: involved in, ISS

protein K63-linked ubiquitination (biological process, GO:0070534)
- TRIM5: involved in, ISS

protein folding (biological process, GO:0006457)
- FKBP5 (Peptidyl-prolyl cis-trans isomerase FKBP5): involved in, ISS

proteolysis (biological process, GO:0006508)
- CASP3: involved in, ISS

receptor internalization (biological process, GO:0031623)
- CAV1: involved in, ISS

regulation of NMDA receptor activity (biological process, GO:2000310)
- OPRM1: involved in, ISS

regulation of gene expression (biological process, GO:0010468)
- LHX1: involved in, ISS

regulation of lipopolysaccharide-mediated signaling pathway (biological process, GO:0031664)
- TRIM5: involved in, ISS

regulation of neuron apoptotic process (biological process, GO:0043523)
- PCSK9: involved in, ISS

regulation of neurotransmitter receptor activity (biological process, GO:0099601)
- LYNX1 (Ly-6/neurotoxin-like protein 1): involved in, ISS

regulation of odontogenesis (biological process, GO:0042481)
- MSX1: involved in, ISS

regulation of potassium ion transmembrane transport (biological process, GO:1901379)
- KCNS1: involved in, ISS

regulation of protein stability (biological process, GO:0031647)
- CASP3: involved in, ISS

regulation of signaling receptor activity (biological process, GO:0010469)
- CGA: involved in, ISS

renal vesicle morphogenesis (biological process, GO:0072077)
- LHX1: involved in, ISS

response to endoplasmic reticulum stress (biological process, GO:0034976)
- CFTR: involved in, ISS

retina layer formation (biological process, GO:0010842)
- LHX1: involved in, ISS

retinal cone cell development (biological process, GO:0046549)
- RP1: involved in, ISS

retinal rod cell development (biological process, GO:0046548)
- RP1: involved in, ISS

roof of mouth development (biological process, GO:0060021)
- MSX1: involved in, ISS

semaphorin-plexin signaling pathway (biological process, GO:0071526)
- MET: involved in, ISS

sensory perception of pain (biological process, GO:0019233)
- OPRM1: involved in, ISS

skeletal muscle fiber development (biological process, GO:0048741)
- CAV2: involved in, ISS

sperm capacitation (biological process, GO:0048240)
- CFTR: involved in, ISS

spermatogenesis (biological process, GO:0007283)
- ASZ1: involved in, ISS

spinal cord association neuron differentiation (biological process, GO:0021527)
- LHX1: involved in, ISS

synapse pruning (biological process, GO:0098883)
- CASP3: involved in, ISS

transcription by RNA polymerase II (biological process, GO:0006366)
- LHX1: involved in, ISS

transepithelial water transport (biological process, GO:0035377)
- CFTR: involved in, ISS

transposable element silencing (biological process, GO:0010526)
- ASZ1: involved in, ISS

triglyceride-rich lipoprotein particle clearance (biological process, GO:0071830)
- APOE: involved in, ISS

ureteric bud development (biological process, GO:0001657)
- LHX1: involved in, ISS

urogenital system development (biological process, GO:0001655)
- LHX1: involved in, ISS

uterine epithelium development (biological process, GO:0035847)
- LHX1: involved in, ISS

uterus development (biological process, GO:0060065)
- LHX1: involved in, ISS

vagina development (biological process, GO:0060068)
- LHX1: involved in, ISS

very-low-density lipoprotein particle clearance (biological process, GO:0034447)
- APOE: involved in, ISS

vesicle fusion (biological process, GO:0006906)
- CAV2: involved in, ISS PMID:12743374

ATP hydrolysis activity (molecular function, GO:0016887)
- CFTR: enables, ISS

D1 dopamine receptor binding (molecular function, GO:0031748)
- CAV2: enables, ISS PMID:15569306

DNA-binding transcription factor activity (molecular function, GO:0003700)
- NR3C1: enables, ISS
- LHX1: enables, ISS

G protein-coupled receptor activity (molecular function, GO:0004930)
- OPRM1: enables, ISS

G-protein alpha-subunit binding (molecular function, GO:0001965)
- OPRM1: enables, ISS

acetylcholine receptor binding (molecular function, GO:0033130)
- LYNX1: enables, ISS

acetylcholine receptor regulator activity (molecular function, GO:0030548)
- LYNX1: enables, ISS

alpha-(1,2)-fucosyltransferase activity (molecular function, GO:0031127)
- FUT1: enables, ISS

apolipoprotein binding (molecular function, GO:0034185)
- PCSK9: enables, ISS

bicarbonate transmembrane transporter activity (molecular function, GO:0015106)
- CFTR: enables, ISS

chloride channel activity (molecular function, GO:0005254)
- CFTR: enables, ISS

chloride channel inhibitor activity (molecular function, GO:0019869)
- CFTR: enables, ISS

chloride transmembrane transporter activity (molecular function, GO:0015108)
- CFTR: enables, ISS

cysteine-type endopeptidase activity (molecular function, GO:0004197)
- CASP3: enables, ISS

endopeptidase activity (molecular function, GO:0004175)
- CASP3: enables, ISS

follicle-stimulating hormone activity (molecular function, GO:0016913)
- CGA: enables, ISS
- FSHB: enables, ISS

heparan sulfate proteoglycan binding (molecular function, GO:0043395)
- APOE: enables, ISS

heparin binding (molecular function, GO:0008201)
- APOE: enables, ISS

identical protein binding (molecular function, GO:0042802)
- APOE: enables, ISS

intracellularly ATP-gated chloride channel activity (molecular function, GO:0005260)
- CFTR: enables, ISS

low-density lipoprotein particle binding (molecular function, GO:0030169)
- PCSK9: enables, ISS

low-density lipoprotein particle receptor binding (molecular function, GO:0050750)
- APOE: enables, ISS

metalloendopeptidase inhibitor activity (molecular function, GO:0008191)
- NGF (Beta-nerve growth factor): enables, ISS

microtubule binding (molecular function, GO:0008017)
- RP1: enables, ISS

morphine receptor activity (molecular function, GO:0038047)
- OPRM1: enables, ISS

nuclear receptor activity (molecular function, GO:0004879)
- NR3C1: enables, ISS

oxysterol binding (molecular function, GO:0008142)
- CAV1: enables, ISS

pattern recognition receptor activity (molecular function, GO:0038187)
- TRIM5: enables, ISS

peptidyl-prolyl cis-trans isomerase activity (molecular function, GO:0003755)
- FKBP5: enables, ISS

potassium channel regulator activity (molecular function, GO:0015459)
- KCNS1: enables, ISS

protein homodimerization activity (molecular function, GO:0042803)
- APOA1 (Apolipoprotein A-I): enables, ISS

steroid binding (molecular function, GO:0005496)
- NR3C1: enables, ISS

steroid hormone binding (molecular function, GO:1990239)
- NR3C1: enables, ISS

transcription cis-regulatory region binding (molecular function, GO:0000976)
- MSX1: enables, ISS

ubiquitin-protein transferase activity (molecular function, GO:0004842)
- TRIM5: enables, ISS

very-low-density lipoprotein particle binding (molecular function, GO:0034189)
- PCSK9: enables, ISS

voltage-gated calcium channel activity (molecular function, GO:0005245)
- OPRM1: enables, ISS

zinc ion binding (molecular function, GO:0008270)
- TES: enables, ISS

FAR/SIP/STRIPAK complex (cellular component, GO:0090443)
- CTTNBP2 (Cortactin-binding protein 2): part of, ISS

Golgi apparatus (cellular component, GO:0005794)
- PCSK9: located in, ISS

P-body (cellular component, GO:0000932)
- TRIM5: located in, ISS

apical plasma membrane (cellular component, GO:0016324)
- CFTR: located in, ISS

axon (cellular component, GO:0030424)
- OPRM1: located in, ISS

caveola (cellular component, GO:0005901)
- CAV1: located in, ISS
- CAV2: located in, ISS PMID:15703204

cell surface (cellular component, GO:0009986)
- PCSK9: located in, ISS

chromosome (cellular component, GO:0005694)
- NR3C1: located in, ISS

cytoplasm (cellular component, GO:0005737)
- NR3C1: located in, ISS
- CAV1: located in, ISS
- CASP3: located in, ISS
- TES: located in, ISS
- FKBP5: located in, EXP PMID:11089542
- TRIM5: located in, ISS
- PCSK9: located in, ISS

cytoplasmic ribonucleoprotein granule (cellular component, GO:0036464)
- TRIM5: located in, ISS

dendrite (cellular component, GO:0030425)
- OPRM1: located in, ISS

dendritic spine (cellular component, GO:0043197)
- CTTNBP2: located in, ISS

early endosome (cellular component, GO:0005769)
- CFTR: located in, ISS
- PCSK9: located in, ISS

early endosome membrane (cellular component, GO:0031901)
- CFTR: located in, ISS

endoplasmic reticulum (cellular component, GO:0005783)
- PCSK9: located in, ISS
- LYNX1: located in, ISS

endoplasmic reticulum membrane (cellular component, GO:0005789)
- CFTR: located in, ISS

endosome (cellular component, GO:0005768)
- CAV1: located in, ISS
- OPRM1: located in, ISS

endosome lumen (cellular component, GO:0031904)
- NGF: located in, ISS

extracellular exosome (cellular component, GO:0070062)
- APOE: located in, ISS

extracellular matrix (cellular component, GO:0031012)
- APOE: located in, ISS

extracellular region (cellular component, GO:0005576)
- APOA1: located in, ISS
- GHR (Growth hormone receptor): located in, ISS
- NGF: located in, ISS
- APOC2 (Apolipoprotein C-II): located in, ISS
- APOC1 (Apolipoprotein C-I): located in, ISS
- CGA: located in, ISS
- CTSS: located in, ISS
- FSHB: located in, ISS
- APOE: located in, ISS

extracellular vesicle (cellular component, GO:1903561)
- APOE: located in, ISS

follicle-stimulating hormone complex (cellular component, GO:0016914)
- CGA: part of, ISS
- FSHB: part of, ISS

high-density lipoprotein particle (cellular component, GO:0034364)
- APOE: part of, ISS

intermediate-density lipoprotein particle (cellular component, GO:0034363)
- APOE: part of, ISS

late endosome (cellular component, GO:0005770)
- PCSK9: located in, ISS

low-density lipoprotein particle (cellular component, GO:0034362)
- APOE: part of, ISS

lysosome (cellular component, GO:0005764)
- CTSS: located in, ISS
- PCSK9: located in, ISS

membrane (cellular component, GO:0016020)
- CFTR: located in, ISS

membrane raft (cellular component, GO:0045121)
- CAV1: located in, ISS

microtubule associated complex (cellular component, GO:0005875)
- RP1: part of, ISS

mitochondrial inner membrane (cellular component, GO:0005743)
- MT-CYB (Cytochrome b): located in, ISS

mitochondrion (cellular component, GO:0005739)
- NR3C1: located in, ISS

multivesicular body, internal vesicle (cellular component, GO:0097487)
- APOE: located in, ISS

nuclear periphery (cellular component, GO:0034399)
- MSX1: is active in, ISS

nuclear speck (cellular component, GO:0016607)
- NR3C1: located in, ISS

nucleus (cellular component, GO:0005634)
- NR3C1: located in, ISS
- LHX1: located in, ISS
- FKBP5: located in, ISS
- CFTR: located in, ISS
- MSX1: located in, ISS
- TRIM5: located in, ISS

perikaryon (cellular component, GO:0043204)
- OPRM1: located in, ISS

perinuclear region of cytoplasm (cellular component, GO:0048471)
- KCNS1: located in, ISS
- OPN1SW: located in, ISS
- CAV2: located in, ISS PMID:18081315

phagocytic vesicle (cellular component, GO:0045335)
- CTSS: located in, ISS

photoreceptor inner segment (cellular component, GO:0001917)
- RP1: located in, ISS
- OPN1SW: located in, ISS

photoreceptor outer segment (cellular component, GO:0001750)
- RP1: located in, ISS
- OPN1SW: located in, ISS

pi-body (cellular component, GO:0071546)
- ASZ1: located in, ISS

plasma membrane (cellular component, GO:0005886)
- GHR: located in, ISS
- CAV1: located in, ISS
- CFTR: located in, ISS
- OPRM1: located in, ISS
- KCNS1: located in, ISS
- OPN1SW: located in, ISS

plasma membrane raft (cellular component, GO:0044853)
- CAV2: located in, ISS PMID:15569306

protein-containing complex (cellular component, GO:0032991)
- LHX1: part of, ISS

recycling endosome membrane (cellular component, GO:0055038)
- CFTR: located in, ISS

very-low-density lipoprotein particle (cellular component, GO:0034361)
- APOE: part of, ISS

voltage-gated potassium channel complex (cellular component, GO:0008076)
- KCNS1: part of, ISS
